# ache

Organism: Homo sapiens
Source: Harmonizome dataset GeneRIF Biological Term Annotations
Set type: biological term
Association: gene-biological term associations from literature-supported statements describing functions of genes
Measurement: association by literature curation

An unpleasant sensation induced by noxious stimuli which are detected by NERVE ENDINGS of NOCICEPTIVE NEURONS. (Experimental Factor Ontology, EFO_0003843)

Genes (20):
- ACHE (acetylcholinesterase (Yt blood group))
- APOE (apolipoprotein E)
- APP (amyloid beta precursor protein)
- ATP1A1 (ATPase Na+/K+ transporting subunit alpha 1)
- BAX (BCL2 associated X, apoptosis regulator)
- BCHE (butyrylcholinesterase)
- CHAT (choline O-acetyltransferase)
- COLQ (collagen like tail subunit of asymmetric acetylcholinesterase)
- ELAVL4 (ELAV like RNA binding protein 4)
- EPHB4 (EPH receptor B4)
- MAPT (microtubule associated protein tau)
- MIR608 (microRNA 608)
- MME (membrane metalloendopeptidase)
- MUSK (muscle associated receptor tyrosine kinase)
- PRIMA1 (proline rich membrane anchor 1)
- PRNP (prion protein (Kanno blood group))
- PSEN1 (presenilin 1)
- SLC4A1 (solute carrier family 4 member 1 (Diego blood group))
- TG (thyroglobulin)
- VDR (vitamin D receptor)
